# Alpha-Thalassemia

Organism: Homo sapiens
Source: Enrichr library Rare Diseases AutoRIF Gene Lists
Set type: genes associated with a disease
Resource: https://amp.pharm.mssm.edu/geneshot/

Genes (101):
- ABO (ABO, alpha 1-3-N-acetylgalactosaminyltransferase and alpha 1-3-galactosyltransferase)
- ACD (ACD shelterin complex subunit and telomerase recruitment factor)
- ADO (2-aminoethanethiol dioxygenase)
- AFP (alpha fetoprotein)
- AHSP (alpha hemoglobin stabilizing protein)
- ASL (argininosuccinate lyase)
- ATR (ATR checkpoint kinase)
- ATRX (ATRX chromatin remodeler)
- BAD (BCL2 associated agonist of cell death)
- BCL11A (BCL11 transcription factor A)
- BCR (BCR activator of RhoGEF and GTPase)
- BOLL (boule RNA binding protein)
- BRAF (B-Raf proto-oncogene, serine/threonine kinase)
- C3 (complement C3)
- CD19 (CD19 molecule)
- CD34 (CD34 molecule)
- CD36 (CD36 molecule (CD36 blood group))
- CD4 (CD4 molecule)
- CD59 (CD59 molecule (CD59 blood group))
- CD6 (CD6 molecule)
- CDA (cytidine deaminase)
- CHIA (chitinase acidic)
- CR1 (complement C3b/C4b receptor 1 (Knops blood group))
- CRP (C-reactive protein)
- DAXX (death domain associated protein)
- DNMT3L (DNA methyltransferase 3 like)
- EGFR (epidermal growth factor receptor)
- EPB41L1 (erythrocyte membrane protein band 4.1 like 1)
- EPB41L2 (erythrocyte membrane protein band 4.1 like 2)
- EPO (erythropoietin)
- F2 (coagulation factor II, thrombin)
- FAS (Fas cell surface death receptor)
- FLT1 (fms related receptor tyrosine kinase 1)
- G6PD (glucose-6-phosphate dehydrogenase)
- GAA (alpha glucosidase)
- GAN (gigaxonin)
- GATA1 (GATA binding protein 1)
- GCG (glucagon)
- GPI (glucose-6-phosphate isomerase)
- H3-3A (H3.3 histone A)
- HAMP (hepcidin antimicrobial peptide)
- HBA1 (hemoglobin subunit alpha 1)
- HBA2 (hemoglobin subunit alpha 2)
- HBB (hemoglobin subunit beta)
- HBD (hemoglobin subunit delta)
- HBG2 (hemoglobin subunit gamma 2)
- HBS1L (HBS1 like translational GTPase)
- HFE (homeostatic iron regulator)
- HIF1A (hypoxia inducible factor 1 subunit alpha)
- HMOX1 (heme oxygenase 1)
- HP (haptoglobin)
- ICAM1 (intercellular adhesion molecule 1)
- IDH1 (isocitrate dehydrogenase (NADP(+)) 1)
- IDH2 (isocitrate dehydrogenase (NADP(+)) 2)
- JAK2 (Janus kinase 2)
- KCNN4 (potassium calcium-activated channel subfamily N member 4)
- KIT (KIT proto-oncogene, receptor tyrosine kinase)
- KLF1 (KLF transcription factor 1)
- MAK (male germ cell associated kinase)
- MAL (mal, T cell differentiation protein (MAL blood group))
- MARCO (macrophage receptor with collagenous structure)
- MARS1 (methionyl-tRNA synthetase 1)
- MECP2 (methyl-CpG binding protein 2)
- MEN1 (menin 1)
- MGMT (O-6-methylguanine-DNA methyltransferase)
- MSC (musculin)
- MTHFR (methylenetetrahydrofolate reductase)
- MTOR (mechanistic target of rapamycin kinase)
- MYB (MYB proto-oncogene, transcription factor)
- NOS2 (nitric oxide synthase 2)
- NTS (neurotensin)
- PGD (phosphogluconate dehydrogenase)
- PGF (placental growth factor)
- PIEZO1 (piezo type mechanosensitive ion channel component 1 (Er blood group))
- PIGA (phosphatidylinositol glycan anchor biosynthesis class A)
- PIP (prolactin induced protein)
- PKD1 (polycystin 1, transient receptor potential channel interacting)
- PML (PML nuclear body scaffold)
- POLE (DNA polymerase epsilon, catalytic subunit)
- PTEN (phosphatase and tensin homolog)
- PTPN11 (protein tyrosine phosphatase non-receptor type 11)
- RAN (RAN, member RAS oncogene family)
- REN (renin)
- RET (ret proto-oncogene)
- RHD (Rh blood group D antigen)
- RHO (rhodopsin)
- SARAF (store-operated calcium entry associated regulatory factor)
- SCD (stearoyl-CoA desaturase)
- SCT (secretin)
- SMARCA4 (SWI/SNF related BAF chromatin remodeling complex subunit ATPase 4)
- SRI (sorcin)
- SRY (sex determining region Y)
- TAT (tyrosine aminotransferase)
- TERT (telomerase reverse transcriptase)
- TG (thyroglobulin)
- TNF (tumor necrosis factor)
- TP53 (tumor protein p53)
- TYR (tyrosinase)
- UBC (ubiquitin C)
- UGT1A1 (UDP glucuronosyltransferase family 1 member A1)
- VIP (vasoactive intestinal peptide)
